# protein-N-terminal amino-acid acetyltransferase activity

Organism: Drosophila melanogaster
Source: Gene Ontology annotations
Aspect: molecular function
Evidence codes: IBA biological aspect of ancestor; IDA direct assay; IEA electronic annotation; ISS sequence or structural similarity; NAS non-traceable author statement

Catalysis of the reaction: acetyl-CoA + an N-terminal L-alpha-aminoacyl-[protein] = CoA + H+ + N-terminal Nalpha-acetyl-L-alpha-aminoacyl-[protein].

Genes annotated directly (11):
- Naa40 (N(alpha)-acetyltransferase 40): enables, ISS
- Mnat9 (microtubule-associated Nat9): enables, IEA
- san (separation anxiety): enables, IDA PMID:26861501; IDA PMID:27996020; IBA
- Naa20B (N(alpha)-acetyltransferase 20 B): enables, IBA
- Naa60 (N(alpha)-acetyltransferase 60): enables, IDA PMID:21750686; IEA; IBA
- vnc (variable nurse cells): enables, IEA; IBA
- Naa80 (N(alpha)-acetyltransferase 80): enables, IDA PMID:29581307; IBA; IEA
- Naa30B (N(alpha)-acetyltransferase 30 B): enables, IEA; IBA
- Naa20A (N(alpha)-acetyltransferase 20 A): enables, IBA
- CG31730 (uncharacterized protein): enables, IBA
- Naa30A (N(alpha)-acetyltransferase 30 A): enables, IEA; ISS; IBA

Complexes and other annotated entities (4):
- NatA N-alpha-acetyltransferase complex: enables, NAS PMID:26861501
- NatB N-alpha-acetyltransferase complex: enables, NAS PMID:26861501
- NatC N-alpha-acetyltransferase complex: enables, NAS PMID:26861501
- NatC N-alpha-acetyltransferase complex, testis-specific variant: enables, NAS PMID:26861501

Identifier: GO:0004596
Synonyms: acetyl-CoA:peptide alpha-N-acetyltransferase activity; acetyl-CoA:peptide nalpha-acetyltransferase activity; nalpha-acetyltransferase activity; peptide alpha-N-acetyltransferase activity; protein N-terminal acetyltransferase activity
Parent terms: is a protein N-acetyltransferase activity
Child terms with annotated genes: protein N-terminal-methionine acetyltransferase activity (6); tubulin N-terminal-methionine acetyltransferase activity (1); protein N-terminal-serine acetyltransferase activity (1)
